# astrocyte projection

Organism: Bos taurus
Source: Gene Ontology annotations
Aspect: cellular component
Evidence codes: IEA electronic annotation

A prolongation or process extending from the soma of an astrocyte and wrapping around neurons.

Genes annotated directly (1):
- SLC7A11 (solute carrier family 7 member 11): located in, IEA

Further genes annotated to more specific terms (4):
AQP4, MLC1, ADGRG1, CLCN2

Identifier: GO:0097449
Synonyms: astrocyte process
Parent terms: is a glial cell projection
Child terms with annotated genes: astrocyte end-foot (4)
